# plant-allergic rhinitis

Organism: Homo sapiens
Source: Enrichr library Enrichr Users Contributed Lists 2020
Set type: gene lists contributed by users
Resource: https://maayanlab.cloud/Enrichr

Genes (37):
ADA, ADORA3, AHR, ALOX5, AR, CAT, CD40LG, CNR2, CRP, EGFR, GSTM1, GSTM5, HDC, HMOX1, HP, HPR, ICAM1, IFNG, INS, MAPK1, MAPK14, MAPK3, MIF, MPO, PDE4D,
PDE5A, PGR, PLA2G2A, PPARG, PRKCA, PRKCD, SELE, STAT3, TBXA2R, THBD, TNF, VEGFA
